Organism: Homo sapiens
Source: Harmonizome dataset HPO Gene-Disease Associations
Set type: phenotype
Association: gene-phenotype associations by mapping disease genes to disease phenotypes
Measurement: association by data aggregation

Genes (207):
A2ML1, ABCC6, ACTA1, ADAMTSL2, AGA, AKT1, ALDH18A1, ALPL, AMER1, ARSB, ATP7A, B3GALT6, B3GAT3, B3GLCT, BAZ1B, BMP1, BMP2, BPNT2, BRAF, BUB1B, CBL, CBS, CCBE1, CD96, CHRM3,
CHRNG, CHST14, CLIP2, COL11A2, COL1A1, COL1A2, COL2A1, COL3A1, COL5A1, COL5A2, CREBBP, CRTAP, CTNS, CUL7, CYP27B1, CYP2R1, DDR2, DHODH, DYM, DYNC2H1, DYNC2I1, DYNC2I2, EFEMP2, EFNB1, ELN,
EMD, EVC, EVC2, FAM20C, FBLN5, FBN1, FBN2, FGD1, FGFR3, FIG4, FKTN, FLNA, FLNB, FMR1, FRAS1, FREM2, G6PC3, GALNS, GLB1, GNPTG, GORAB, GPC3, GPC4, GRIP1, GTF2I,
GTF2IRD1, GUSB, HACD1, HBA1, HBA2, HDAC8, HOXD13, HPGD, HRAS, HSD17B4, HSPG2, IFT122, IFT140, IFT172, IFT43, IFT80, IGBP1, IGF1R, IHH, INPPL1, IRX5, ITGA7, KANSL1, KAT6B, KDM5C,
KIF7, KLLN, KRAS, LBR, LIG4, LIMK1, LMX1B, MAN2B1, MAP2K1, MAP2K2, MECP2, MED12, MEGF10, MEGF8, MGAT2, MYL2, NAA10, NALCN, NEU1, NF1, NFIX, NIPBL, NOG, NOTCH2, NRAS,
NSUN2, ORC1, ORC6, PDHX, PIEZO2, PIGT, PIK3CA, PLOD2, PPIB, PQBP1, PTCH1, PTCH2, PTEN, PTF1A, PTPN11, PYCR1, RAB33B, RAB3GAP2, RAD21, RAF1, RBM10, RET, RFC2, RIN2, RIT1,
RMRP, ROR2, RPS6KA3, SBDS, SCARF2, SDHB, SDHC, SDHD, SELENON, SETBP1, SHOC2, SIL1, SKI, SLC16A2, SLC2A10, SLC34A3, SLC9A6, SMAD3, SMC1A, SMC3, SMS, SOS1, SOX10, SOX9, SP7,
SPRED1, SUFU, TBL2, TBX3, TBX5, TCTN3, TGFB2, TGFB3, TGFBR1, TGFBR2, THRB, TNFRSF11B, TNNT1, TPM2, TPM3, TRPS1, TRPV4, TTC21B, UPF3B, VDR, VIPAS39, VPS13B, VPS33B, VPS37A, WDR19,
WDR35, WNT5A, WNT7A, XYLT1, ZBTB20, ZDHHC9, ZEB2

Gene set: abnormality of the sternum
An anomaly of the sternum, also known as the breastbone. (Human Phenotype Ontology, HP_0000766)
Link: http://compbio.charite.de/hpoweb/showterm?id=HP:0000766
